# E2F7 (E2F transcription factor 7)

Organism: Homo sapiens
Source: ChEA3 tissue library, fibroblast
Content: genes co-expressed with the factor in samples of this tissue

Co-expressed genes (300):
MSN, ITGA2, LRRC8C, SEMA7A, PSMD2, DCBLD2, MICAL2, SIPA1L3, SHCBP1, CENPO, DTL, PLK4, RRM1, CREB3L2, RRM2, SERPINE1, CTPS1, ASB1, CENPN, TCF19, ANLN, MYO10, NCAPD3, NCAPG2, NCEH1,
ODC1, ARHGAP22, CEP55, ESM1, EPHB1, RACGAP1, ERCC6L, TPX2, GTSE1, SACK1G, TOP2A, IL11, CKAP2L, XYLT1, FOSL1, STIL, CDCA2, ITGA6, USP12, KIF11, FANCI, HMGN1P13, NEMP1, FEN1, CDCA5,
NCAPG, PLAUR, LRRC59, CCNA2, KIF24, MELK, MET, NCAPH, CENPI, SLC20A1, PRC1, KIF4A, SMC2, PXN, CIP2A, MCM10, RFC3, DIAPH3, CTD-2367A17.1, SKA3, SPDL1, YKT6, KIAA1549L, DCLRE1B, RFWD3,
TRIP13, KIF2C, SYNCRIP, MKI67, MASTL, CDCA8, CEP170, HMMR, ECT2, CLDN4, HAUS6, ELK3, KIF5B, PSMC3IP, DCK, E2F1, DDX21, POC1A, TPM3, CDK2, TOPBP1, UCN2, BMAL2, SUV39H1, SZRD1,
SLC7A1, AC021106.1, TUBA1C, NDC1, RASA1, EXO1, KIFC1, CAPN2, DNMBP, SSR3, POLA2, SMTN, MCMBP, MTPN, ETF1, OXSR1, DIAPH1, RAD51AP1, CDC6, SERPINB8, TUBGCP3, NUF2, NSD2, CSE1L, SPAG5,
MCM4, JPT2, UHRF1, DNAJC9, BIRC2, ASF1B, SPRY2, BRCA2, KIF15, PNP, ZWINT, TSPAN13, CORO2B, APCDD1L, ITGB1, HASPIN, CCND1, CDK1, KIF23, NET1, CLSPN, SLC45A3, DEPDC1, ARHGAP11A, NT5E,
HMGA1, BUB1B, HSPA9, SLC38A12, RANGAP1, IQGAP3, KNL1, HJURP, POLQ, BRIP1, CCDC15, EZH2, PRR11, AJAP1, WDR76, GNG13, ARPP19, MYBL1, ZNF367, SMC1A, YWHAH, LIN9, TUBB, UBASH3B, SMC4,
KNTC1, SH3BP5L, SPRY4, INCENP, RBL1, EIF5, TBC1D1, NAA50, SH3KBP1, ETS1, MEAK7, CDC45, SMURF2, ADGRL4, CENPU, ZWILCH, E2F8, DHFR, RFC4, TFDP1, PPIF, CENPQ, MAP2K1, ITPRID2, ATAD2,
KIF14, IPO7, SACK1D, DONSON, USP36, TMPO, NRAS, CKAP5, CENPF, ITPRIP, TUBA1B, PAK2, E2F3, ERLIN1, VRK1, ITGA3, CCT6A, RFC5, TACC3, DNMT1, HNRNPAB, HMGB2, USP1, CDC20, DEK,
RGMB, BUB1, ATAD3A, RP11-666A20.3, CEP128, NDC80, PA2G4, KIF18A, KIF20B, CAP1, UHMK1, RELT, MAPRE1, FAM167A, KCNMA1, FIGNL1, PCNA, FRMD3, PLK1, ALCAM, AURKB, GNB1, PSRC1, FBXO5, NUCLEOLIN,
SRPK1, ZDHHC18, CCDC47, WDHD1, LRP8, DLGAP5, CDCA4, STX1A, MMP14, RPA1, RTTN, SPHK1, WSB2, YRDC, PICALM, SMG7, NUP107, MCM7, BLM, PKMYT1, CNTROB, KIF18B, NUP188, ESPL1, MARCHF4,
ABLIM3, CDC27, STK39, AHCTF1, EPHA2, TAGLN3, EIF4G2, AMD1, SNX8, PITPNC1, MTFR2, TICRR, PGM2, WBP11, CEP85, ASPM, CCNF, GINS1, H2AX, KIFC3, PFKP, RAB7A, RP11-564D11.3, FANCA, SH2B3
